GO term: cell chemotaxis
Species: Drosophila melanogaster
Database: Gene Ontology annotations
Description: The directed movement of a motile cell guided by a specific chemical concentration gradient. Movement may be towards a higher concentration (positive chemotaxis) or towards a lower concentration (negative chemotaxis).
Identifier: GO:0060326
Parent terms: is a chemotaxis; is a cell migration; part of cellular response to chemical stimulus
Child terms with annotated genes: germ cell attraction (2); germ cell repulsion (2); astrocyte chemotaxis (1); cell chemotaxis involved in Malpighian tubule morphogenesis (1)
Aspect: biological process
Evidence codes: IBA biological aspect of ancestor

Genes annotated directly (3):
- Rac1 (Rac1): involved in, IBA
- Rac2 (Rac2): involved in, IBA
- RhoL (Rho-like): involved in, IBA

Further genes annotated to more specific terms (6):
dpp, hh, Hmgcr, orion, wun, wun2
